# Poikiloderma

Organism: Homo sapiens
Source: Enrichr library DisGeNET
Set type: genes associated with a disease
Resource: https://www.disgenet.org

Genes (19):
- DDB2 (damage specific DNA binding protein 2)
- ERCC5 (ERCC excision repair 5, endonuclease)
- FERMT1 (FERM domain containing kindlin 1)
- XPC (XPC complex subunit, DNA damage recognition and repair factor)
- ERCC4 (ERCC excision repair 4, endonuclease catalytic subunit)
- POLH (DNA polymerase eta)
- FAM111B (FAM111 trypsin like peptidase B)
- ERCC3 (ERCC excision repair 3, TFIIH core complex helicase subunit)
- ENOSF1 (enolase superfamily member 1)
- CREBBP (CREB binding lysine acetyltransferase)
- XPA (XPA, DNA damage recognition and repair factor)
- CTLA4 (cytotoxic T-lymphocyte associated protein 4)
- CD28 (CD28 molecule)
- ERCC2 (ERCC excision repair 2, TFIIH core complex helicase subunit)
- ERCC6 (ERCC excision repair 6, chromatin remodeling factor)
- RECQL4 (RecQ like helicase 4)
- MECP2 (methyl-CpG binding protein 2)
- USB1 (U6 snRNA biogenesis phosphodiesterase 1)
- TNFRSF1B (TNF receptor superfamily member 1B)
